Set: Rumination disorder
Species: Homo sapiens
Database: Enrichr library Rare Diseases GeneRIF Gene Lists
Set type: genes associated with a disease
Resource: https://www.ncbi.nlm.nih.gov/gene/about-generif

Genes (16):
- ADIPOQ (adiponectin, C1Q and collagen domain containing)
- BDNF (brain derived neurotrophic factor)
- COMT (catechol-O-methyltransferase)
- CREB1 (cAMP responsive element binding protein 1)
- CRHR1 (corticotropin releasing hormone receptor 1)
- DRD2 (dopamine receptor D2)
- KCNJ6 (potassium inwardly rectifying channel subfamily J member 6)
- MC4R (melanocortin 4 receptor)
- MCHR2 (melanin concentrating hormone receptor 2)
- MTHFD1L (methylenetetrahydrofolate dehydrogenase (NADP+ dependent) 1 like)
- MTHFR (methylenetetrahydrofolate reductase)
- NR3C1 (nuclear receptor subfamily 3 group C member 1)
- NR3C2 (nuclear receptor subfamily 3 group C member 2)
- NTRK2 (neurotrophic receptor tyrosine kinase 2)
- SLC6A3 (solute carrier family 6 member 3)
- SLC6A4 (solute carrier family 6 member 4)
